GO term: negative regulation of mitochondrial electron transport, NADH to ubiquinone
Species: Homo sapiens
Database: Gene Ontology annotations
Description: Any process that stops, prevents or reduces the frequency, rate or extent of mitochondrial electron transport, NADH to ubiquinone.
Identifier: GO:1902957
Synonyms: down regulation of mitochondrial electron transport, NADH to ubiquinone; down regulation of oxidative phosphorylation, NADH to ubiquinone; down-regulation of mitochondrial electron transport, NADH to ubiquinone; down-regulation of oxidative phosphorylation, NADH to ubiquinone; downregulation of mitochondrial electron transport, NADH to ubiquinone; downregulation of oxidative phosphorylation, NADH to ubiquinone
Parent terms: is a regulation of mitochondrial electron transport, NADH to ubiquinone; is a negative regulation of mitochondrial ATP synthesis coupled electron transport
Regulates: negatively regulates mitochondrial electron transport, NADH to ubiquinone
Aspect: biological process
Evidence codes: IDA direct assay; IEA electronic annotation; TAS traceable author statement

Genes annotated directly (3):
- COXFA4L2 (cytochrome c oxidase hypoxia associated subunit FA4L2): involved in, IDA PMID:22100406; IEA
- SNCA (synuclein alpha): involved in, TAS PMID:24252804
- MIR210 (microRNA 210): involved in, IDA PMID:20436681
